Highly expressed in Neural progenitor cell derived
Mus musculus, miEAA, Cellular miRNAome Highly expressed mature

microRNAs (11):
mmu-miR-103-3p, mmu-miR-10a-5p, mmu-miR-148a-3p, mmu-miR-20a-5p, mmu-miR-21a-5p, mmu-miR-26a-5p, mmu-miR-27a-3p, mmu-miR-30a-5p, mmu-miR-30d-5p, mmu-miR-92a-3p, mmu-miR-99b-5p
